GO term: synaptic vesicle fusion to presynaptic active zone membrane
Species: Canis lupus familiaris
Database: Gene Ontology annotations
Description: Fusion of the membrane of a synaptic vesicle with the presynaptic active zone membrane, thereby releasing its cargo neurotransmitters into the synaptic cleft.
Identifier: GO:0031629
Synonyms: synaptic vesicle fusion to pre-synaptic membrane; synaptic vesicle fusion to presynaptic membrane
Parent terms: is a synaptic vesicle membrane organization; is a vesicle fusion to plasma membrane; part of synaptic vesicle exocytosis
Aspect: biological process
Evidence codes: IBA biological aspect of ancestor; IEA electronic annotation

Genes annotated directly (3):
- SNAP47 (synaptosome associated protein 47): involved in, IEA
- SNAP25 (synaptosome associated protein 25): involved in, IEA
- A0A8I3RTL1: involved in, IEA

Genes annotated directly: involved in, IBA; IEA (6):
SNAP23, SNAP29, STX11, STX19, STX1B, STX2
